blood clot
Homo sapiens, Harmonizome dataset TISSUES Text-mining Tissue Protein Expression Evidence Scores

A semisolid gelatinous mass of coagulated blood that consists of red blood cells, white blood cells, and platelets entrapped in a fibrin network. (BRENDA Tissue and Enzyme Source Ontology, BTO_0000102)

Set type: tissue
Association: protein-tissue associations from automated text-mining of biomedical literature
Measurement: association by text-mining

Genes (212):
PLAT, PLG, F3, VWF, ADAMTS13, SERPINC1, F2, ITGA2B, SERPINF2, SERPINE1, F5, SELP, CPB2, F8, GP6, PLAU, TFPI, PF4, THBD, ALB, F7, F10, F12, APOE, FN1,
AAAS, PRAP1, PROS1, ITGB3, PPBP, F2R, SERPIND1, AFP, SEBOX, OR13C4, COX5A, F13A1, HBA2, GPX2, HBA1, APOH, F11, SELPLG, MMP9, AFG2A, NALF2, MMP2, CRP, FCGR2A, RASGRP2,
CD34, TBXA2R, GP9, PROC, PROCR, CD68, CR2, F9, ANXA2, SLC12A3, ST8SIA2, PIK3C2A, GAPT, MTHFR, ITGA2, ACE, PPP1R12A, FUBP3, HPSE2, PATE1, ANXA5, IGHV3-30, TBXAS1, CD40LG, S100A10,
CFH, IL31RA, TRMT9B, FGG, FGB, GP1BA, FGA, ZDHHC2, CLEC1B, LPA, PCLAF, PCDHA10, ICAM1, MPO, PTGIR, SERPINA5, VKORC1, TNF, CD36, P2RX1, SERPINB1, ESAM, PLPP5, ZNF85, CCL2,
SMUG1, ST20, RANBP10, CCL15, FIP1L1, SLC25A16, CD79A, STX1A, CHIC2, OR6B2, FBL, PCNA, SCARB2, SHC3, ELANE, CEACAM8, SCARB1, GAS6, SELE, CADM2, ACKR5, FERMT3, NUSAP1, CD46, CCT7,
SERPINE2, AMH, IL1B, CTSG, FBLL1, EDN1, PTBP2, LRRFIP1, UBAP1, CFHR3, ALPG, ALPL, ALPP, C3, IFNA1, CR1, C5AR1, SPP1, EMILIN2, APOB, CPN1, LYVE1, ITPA, RAI1, CD55,
RHOD, NUBPL, THBS1, IRX2-DT, TGFB1, STX2, CD59, TWSG1, TTR, TUSC3, BMP2, EVL, DNASE2B, PIDD1, LYPD1, DLGAP1, IL6, BGLAP, GOT2, INS, KLKB1, HMOX1, CSN1S1, ALG10, VASP,
NOS3, CPA6, FBLN1, HSH2D, TNNI3, NUDT10, MYOM1, VCAM1, MED19, DBNL, HHAT, GOT1, RAB31, LINC00207, PIK3CB, KDR, HRG, ZBTB14, ERCC6L, FETUB, SOD2, PLCG2, FGF2, VEGFA, LRP8,
NDC80, ABR, H1-10, SH3BP5, AMFR, IGFBP7, PIGA, SEMA4D, C1QTNF12, TFG, CPB1, TERF1
